Organism: Homo sapiens
Source: miEAA, miRPathDB GO Biological process mature

microRNAs (1):
- hsa-miR-199a-5p

microRNA set: heparan sulfate proteoglycan metabolic process
